Organism: Homo sapiens
Source: miEAA, miRTarBase mature

microRNAs (31):
- hsa-miR-186-3p
- hsa-miR-3124-3p
- hsa-miR-483-3p
- hsa-miR-4713-5p
- hsa-miR-4252
- hsa-miR-16-5p
- hsa-miR-4660
- hsa-miR-5088-3p
- hsa-miR-6867-3p
- hsa-miR-510-3p
- hsa-miR-99a-5p
- hsa-miR-29b-3p
- hsa-miR-2116-3p
- hsa-miR-587
- hsa-miR-5009-3p
- hsa-miR-4287
- hsa-miR-93-3p
- hsa-miR-1301-3p
- hsa-miR-629-3p
- hsa-miR-5047
- hsa-miR-561-3p
- hsa-miR-532-3p
- hsa-miR-10a-5p
- hsa-miR-221-3p
- hsa-miR-10b-5p
- hsa-miR-4685-3p
- hsa-miR-150-5p
- hsa-miR-4766-5p
- hsa-miR-335-5p
- hsa-miR-129-5p
- hsa-miR-33a-5p

microRNA set: RUNDC3B
